Disease: Hypoplasia of muscle
Species: Homo sapiens
Database: DisGeNET, all sources
UMLS: C0240414
Class: Finding

Score 0.1 to 0.3 (6):
- FLNA (filamin A)
- GLE1 (GLE1 RNA export mediator)
- SLC16A2 (solute carrier family 16 member 2)
- MAP3K7 (mitogen-activated protein kinase kinase kinase 7)
- ATP6V0A2 (ATPase H+ transporting V0 subunit a2)
- COLEC11 (collectin subfamily member 11)
